Organism: Homo sapiens
Source: Harmonizome dataset KEA Substrates of Kinases
Set type: kinase
Association: substrate-kinase associations from low-throughput or high-throughput phosphoproteomics data
Measurement: association by data aggregation

Genes (10):
YWHAQ YWHAZ CRK FES AFDN HCK ABL1 HNF1A DLG1 FAS

Gene list: BCR
breakpoint cluster region. A reciprocal translocation between chromosomes 22 and 9 produces the Philadelphia chromosome, which is often found in patients with chronic myelogenous leukemia. The chromosome 22 breakpoint for this translocation is located within the BCR gene. The translocation produces a fusion protein which is encoded by sequence from both BCR and ABL, the gene at the chromosome 9 breakpoint. Although the BCR-ABL fusion protein has been extensively studied, the function of the normal BCR gene product is not clear. The protein has serine/threonine kinase activity and is a GTPase-activating protein for p21rac. Two transcript variants encoding different isoforms have been found for this gene. [provided by RefSeq, Jul 2008] (NCBI Entrez Gene Database, 613)
Link: http://www.ncbi.nlm.nih.gov/gene/613
